# mmu-miR-344b-3p

Organism: Mus musculus
Source: DIANA-TarBase v9

Targets supported by HITS-CLIP (8):
Dnajc14 Il2ra Maml1 Ncoa6 Raph1 Sri Vcpip1 Zfp654
